XY Female
Homo sapiens, Enrichr library Rare Diseases AutoRIF ARCHS4 Predictions

Set type: genes associated with a disease
Resource: https://amp.pharm.mssm.edu/geneshot/

Genes (200):
ABCG8, ACOX2, ACSM2A, ACSM2B, ACSM5, ACSS3, ADH1A, ADH4, ADH6, ADIPOR2, AGT, AGXT, AKR1C4, ALB, ALDH3A2, ALDH4A1, AMBP, AMHR2, ANG, ANGPTL3, AOX1, APOA5, APOC1, APOC4-APOC2, APOH,
ARFGEF2, ARHGAP5, ARHGEF12, ASAP3, ASGR2, ATRN, BAAT, BHMT2, C3, C4A, C4B, C4BPA, C5, C7, C8A, C8B, C9, CANX, CDK2, CFI, CKAP5, CLCN5, CLTC, CNOT1, COBLL1,
COL27A1, CPB2, CPN2, CTNNAL1, CYP11A1, CYP11B1, CYP17A1, CYP21A2, CYP2A6, CYP2C8, CYP2C9, CYP4A11, CYP4A22, CYP8B1, DAG1, DDB1, DHCR24, DHCR7, DIP2B, EHHADH, EPHX1, F11, F2, F9, FATE1,
FDX1, FDXR, FGA, FGB, FGG, FGL1, FREM2, FTCD, GASK1B, GATA4, GATM, GCN1, GJB1, GLUD1, GRAMD1B, GTF3C1, GYS2, H6PD, HAO1, HDLBP, HECTD1, HERC2, HGD, HGFAC, HLTF,
HNRNPU, HPD, HPN, HPR, HPX, HS2ST1, HS6ST1, HSD3B2, HUWE1, INHA, INHBB, ITIH1, ITIH3, ITIH4, KDM3B, LAMB2, LDLR, LONP1, LRP5, LRPPRC, LYVE1, MACF1, MAT1A, MATR3, MBL2,
MST1, MST1P2, MTND4P20, MTOR, NADK2, NCKAP1, NF1, NID1, NOMO1, NR5A1, NRK, OBSL1, ORM1, ORM2, OSBPL9, PAH, PANK3, PCSK6, PEG3, PKP4, PLG, PLGLB2, POLE, POR, PRKDC,
PROC, PRODH2, PROS1, PRPF8, PTPRM, RANBP2, REEP6, RGN, SAA4, SCAP, SCARB1, SEC16B, SERPINA4, SERPINA5, SERPIND1, SERPINF1, SERPINF2, SIK2, SLC22A1, SLC23A2, SLC35F5, SLC38A3, SLC39A14, SLC47A1, SLC4A2,
SLCO1B1, SMAD5, SMARCA1, SPG7, SPTBN1, STAR, SULT2A1, TAB3, TDO2, TGFBR3, TMEM245, TMEM26, TMPRSS6, TRRAP, TSKU, UBR4, UGT1A4, UGT2B10, URB1, VTN, VWA8, WDFY3, XPO1, YAP1, ZNF275
